Organism: Mus musculus
Source: Rat Genome Database disease ontology annotations
Evidence codes: IAGP association of genotype and phenotype; ISO sequence orthology

Genes annotated directly (1):
- Coch (cochlin): IAGP from MouseDO; ISO from CTD; ISO from OMIM; 1 more

Disease: autosomal dominant nonsyndromic deafness 9
An autosomal dominant nonsyndromic deafness that is characterized by postlingual onset in the second decade with high frequency progressive hearing loss and has material basis in mutation in the COCH gene on chromosome 14q12.
Identifier: DOID:0110593
Synonyms: autosomal dominant deafness 9; AUTOSOMAL DOMINANT NONSYNDROMIC HEARING LOSS 9; DFNA9
Parent terms: is a autosomal dominant nonsyndromic deafness
